# TG(22:2(13Z,16Z)/22:6(4Z,7Z,10Z,13Z,16Z,19Z)/18:4(6Z,9Z,12Z,15Z))

Organism: Homo sapiens
Source: Harmonizome dataset HMDB Metabolites of Enzymes
Set type: metabolite
Association: protein-metabolite associations by manual literature curation
Measurement: association by literature curation

Genes (34):
- APOA1 (apolipoprotein A1)
- APOA4 (apolipoprotein A4)
- APOA5 (apolipoprotein A5)
- APOB (apolipoprotein B)
- APOC3 (apolipoprotein C3)
- APOE (apolipoprotein E)
- CD36 (CD36 molecule (CD36 blood group))
- CEL (carboxyl ester lipase)
- CES1 (carboxylesterase 1)
- CETP (cholesteryl ester transfer protein)
- CPT1A (carnitine palmitoyltransferase 1A)
- CPT1B (carnitine palmitoyltransferase 1B)
- CPT2 (carnitine palmitoyltransferase 2)
- DGAT1 (diacylglycerol O-acyltransferase 1)
- DGAT2 (diacylglycerol O-acyltransferase 2)
- LIPA (lipase A, lysosomal acid type)
- LIPC (lipase C, hepatic type)
- LIPE (lipase E, hormone sensitive type)
- LIPF (lipase F, gastric type)
- LIPG (lipase G, endothelial type)
- LPL (lipoprotein lipase)
- MGLL (monoglyceride lipase)
- MOGAT1 (monoacylglycerol O-acyltransferase 1)
- MOGAT2 (monoacylglycerol O-acyltransferase 2)
- MOGAT3 (monoacylglycerol O-acyltransferase 3)
- MTTP (microsomal triglyceride transfer protein)
- P4HB (prolyl 4-hydroxylase subunit beta)
- PLB1 (phospholipase B1)
- PNLIP (pancreatic lipase)
- PNLIPRP1 (pancreatic lipase related protein 1)
- PNLIPRP2 (pancreatic lipase related protein 2 (gene/pseudogene))
- PNPLA3 (patatin like domain 3, 1-acylglycerol-3-phosphate O-acyltransferase)
- PNPLA4 (patatin like domain 4, phospholipase and triacylglycerol lipase)
- SLC27A1 (solute carrier family 27 member 1)

Link: http://www.hmdb.ca/metabolites/HMDB54625
